# diamine N-acetyltransferase activity

Organism: Bos taurus
Source: Gene Ontology annotations
Aspect: molecular function
Evidence codes: IBA biological aspect of ancestor; IEA electronic annotation; ISS sequence or structural similarity

Catalysis of the reaction: an alkane-alpha,omega-diamine + acetyl-CoA = an N-acetylalkane-alpha,omega-diamine + CoA + H+.

Genes annotated directly (2):
- SAT1 (spermidine/spermine N1-acetyltransferase 1): enables, IEA; ISS; IBA
- SAT2 (spermidine/spermine N1-acetyltransferase family member 2): enables, ISS

Shown not to apply (1):
- SAT2 : enables, ISS

Identifier: GO:0004145
Synonyms: diamine acetyltransferase activity
Parent terms: is a N-acetyltransferase activity
